ZCRB1
Homo sapiens, miEAA, miRTarBase mature

microRNAs (9):
- hsa-miR-136-5p
- hsa-miR-30a-5p
- hsa-miR-30b-5p
- hsa-miR-30c-5p
- hsa-miR-30d-5p
- hsa-miR-30e-5p
- hsa-miR-382-3p
- hsa-miR-485-5p
- hsa-miR-541-5p
